GO Molecular Function Annotations 2025
Organism: Homo sapiens
Source: Harmonizome
curated annotations of genes with molecular functions

NAD(P)+ transhydrogenase (Si-specific) activity: NNT
cholate-CoA ligase activity: SLC27A5
  Catalysis of the reactions: (1) ATP + cholate + CoA = AMP + diphosphate + choloyl-CoA and (2) ATP + (25R)-3alpha,7alpha,12alpha-trihydroxy-5beta-cholestan-26-oate + CoA = AMP + diphosphate + (25R)-3alpha,7alpha,12alpha-trihydroxy-5beta-cholestanoyl-CoA. (Gene Ontology, GO_0047747)
N6-threonylcarbomyladenosine methylthiotransferase activity: CDKAL1
  Catalysis of the methylthiolation (-SCH3 addition) at the C2 of the adenosine ring of N6-threonylcarbomyladenosine (t6A) in tRNA, to form 2-methylthio-N6-threonylcarbamoyladenosine (ms2t6A). (Gene Ontology, GO_0035598)
interleukin-33 receptor activity: IL33R
  Combining with interleukin-33 and transmitting the signal from one side of the membrane to the other to initiate a change in cell activity. (Gene Ontology, GO_0002114)
glycine N-benzoyltransferase activity: GLYAT
  Catalysis of the reaction: benzoyl-CoA + glycine = N-benzoylglycine + CoA + H(+). (Gene Ontology, GO_0047962)
inositol-3-phosphate synthase activity: ISYNA1
  Catalysis of the reaction: D-glucose 6-phosphate = 1D-myo-inositol 3-phosphate. This reaction requires NAD, which dehydrogenates the CHOH group to CO at C-5 of the glucose 6-phosphate, making C-6 into an active methylene, able to condense with the aldehyde at C-1. Finally, the enzyme-bound NADH reconverts C-5 into the CHOH form. (Gene Ontology, GO_0004512)
glycerophosphocholine cholinephosphodiesterase activity: ENPP6
  Catalysis of the reaction: sn-glycero-3-phosphocholine + H(2)O = choline phosphate + glycerol + H(+). (Gene Ontology, GO_0047390)
interleukin-5 receptor binding: SDCBP
  Interacting selectively and non-covalently with the interleukin-5 receptor. (Gene Ontology, GO_0005137)
molybdenum ion binding: MTARC1, MTARC2
  Interacting selectively and non-covalently with molybdenum (Mo) ions. (Gene Ontology, GO_0030151)
molybdopterin-synthase sulfurtransferase activity: MOCS3
  Catalysis of the reaction: [Molybdopterin-synthase sulfur-carrier protein]-Gly-Gly-AMP + [cysteine desulfurase]-S-sulfanyl-L-cysteine <=> AMP [molybdopterin-synthase sulfur-carrier protein]-Gly-NH-CH(2)-C(O)SH + cysteine desulfurase. (Gene Ontology, GO_0061604)
proteinase activated receptor binding: BICD1, PDCD6IP, PHB1
  Interacting selectively and non-covalently with a proteinase activated receptor. (Gene Ontology, GO_0031871)
apolipoprotein A-I binding: ABCA1, HSPD1, LCAT, SCARB1, TREM2
  Interacting selectively and non-covalently with apolipoprotein A-I. (Gene Ontology, GO_0034186)
D-tyrosyl-tRNA(Tyr) deacylase activity: DTD1, DTD2
  Catalysis of the reaction: D-tyrosyl-tRNA(Tyr) = D-tyrosine + tRNA(Tyr). Hydrolysis of the removal of D-tyrosine from tyrosine residues in charged tRNA. (Gene Ontology, GO_0051500)
ATP diphosphatase activity: NUDT1
  Catalysis of the reaction: ATP + H2O = AMP + diphosphate. (Gene Ontology, GO_0047693)
glycosylceramide flippase activity: ATP10A, ATP10B, ATP10D
beta-endorphin receptor activity: OPRM1
  Combining with beta-endorphin, and transmitting the signal across the membrane by activating an associated G-protein. Beta-endorphin is a peptide, 31 amino acids long, resulting from processing of the precursor proopiomelanocortin (POMC). (Gene Ontology, GO_0004979)
endogenous lipid antigen binding: CD1B, CD1C, CD1D, CD1E
  Interacting selectively and non-covalently with an endogenous cellular lipid antigen. (Gene Ontology, GO_0030883)
GDP-mannose 3,5-epimerase activity: GFUS
cystathionine gamma-lyase activity: VSIG2
  Catalysis of the reaction: L-cystathionine + H2O = 2-oxobutanoate + L-cysteine + NH4+. (Gene Ontology, GO_0004123)
25-hydroxycholecalciferol-23-hydroxylase activity: CYP24A1
protein-disulfide reductase (glutathione) activity: CLIC3, TXNDC12
  Catalysis of the reaction: 2 glutathione + protein-disulfide = oxidized glutathione + protein-dithiol. (Gene Ontology, GO_0019153)
CD8 receptor binding: HLA-A, HLA-G, LCK
  Interacting selectively and non-covalently with a CD8, a receptor found on the surface of thymocytes and cytotoxic and suppressor T-lymphocytes. (Gene Ontology, GO_0042610)
mechanoreceptor activity: APLNR
phosphoenolpyruvate carboxykinase (GTP) activity: PCK1, PCK2
  Catalysis of the reaction: GTP + oxaloacetate = GDP + phosphoenolpyruvate + CO2. (Gene Ontology, GO_0004613)
cholesterol 26-hydroxylase activity: CYP27A1
  Catalysis of the hydroxylation of cholesterol at position 26 of the side chain, to produce 26-hydroxycholesterol. (Gene Ontology, GO_0031073)
vasopressin receptor binding: NLRP3, OXT
  Interacting selectively and non-covalently with a vasopressin receptor. (Gene Ontology, GO_0031893)
glycine:sodium symporter activity: SLC38A1, SLC6A5, SLC6A9
  Catalysis of the transfer of a solute or solutes from one side of a membrane to the other according to the reaction: glycine(out) + Na+(out) = glycine(in) + Na+(in). (Gene Ontology, GO_0015375)
cysteine dioxygenase activity: CDO1
  Catalysis of the reaction: L-cysteine + O(2) = 3-sulfino-L-alanine + H(+). (Gene Ontology, GO_0017172)
very-long-chain (3R)-3-hydroxyacyl-CoA dehydratase activity: HACD1, HACD2, HACD3, HACD4
[methionine synthase] reductase (NADPH) activity: MTRR
